# negative regulation of cell adhesion molecule production

Organism: Bos taurus
Source: Gene Ontology annotations
Aspect: biological process
Evidence codes: IEA electronic annotation

Any process that decreases the rate, frequency or extent of cell adhesion molecule production. Cell adhesion molecule production is the appearance of a cell adhesion molecule as a result of its biosynthesis or a decrease in its catabolism.

Genes annotated directly (3):
- NOTCH4 (notch receptor 4): involved in, IEA
- APOA1 (apolipoprotein A1): involved in, IEA
- NOTCH1 (notch receptor 1): involved in, IEA

Identifier: GO:0060354
Parent terms: is a negative regulation of cellular process; is a regulation of cell adhesion molecule production
Regulates: negatively regulates cell adhesion molecule production
